Organism: Drosophila melanogaster
Source: Alliance of Genome Resources disease annotations
Evidence codes: IEA electronic annotation

Associated genes (1):
- Dolk (Dolichol kinase): implicated via orthology, IEA based on DOLK (Hsa)

Disease: congenital disorder of glycosylation Im
A congenital disorder of glycosylation I that is characterized by muscular hypotonia and ichthyosis and has material basis in homozygous mutation in the DOLK gene, which encodes the enzyme responsible for the final step of the de novo biosynthesis of dolichol phosphate, on chromosome 9q34.
Identifier: DOID:0080565
Synonyms: CDG1m; CDG Im; CDGIm; congenital disorder of glycosylation 1m; Congenital Disorder of Glycosylation Type 1M; congenital disorder of glycosylation, type Im
Parent terms: is a congenital disorder of glycosylation type I; is a autosomal recessive disease
